ADRENAL CORTEX
Homo sapiens, Enrichr library TISSUES Experimental 2025

Set type: genes or proteins expressed in a tissue or cell type
Resource: https://tissues.jensenlab.org/Search

Genes (534):
B4GALT1, TIMP1, RPS26, FDXR, SPARCL1, PAPSS2, ZC3H11A, IER2, RPL35, MCCD1, NDUFC2, SLC47A1, CSRNP1, BTG1, C2CD2, DDIT4, FDX1, ARPC2, PRDX2, UBC, TNS1, MAP1LC3B, CDPF1, ZMIZ1, MYL6,
SEC61B, EIF4A3, RPS15, ALDH9A1, FDFT1, C1S, TLE5, ARL6IP1, CKAP4, GGACT, COX6B1, UBA1, INSR, ABCB1, RPL36AL, ESYT2, ATP5PO, PEG3, ALAS1, EIF1, KIF23, RPL11, CWC22, RPL37, NDUFB4,
COX5B, CAPN2, AP2M1, EIF3H, FLOT1, CD63, RPL18A, TAGLN, RPL4, NOP53, DCN, CXCR4, TH, EIF4A1, RPS25, SEC62, TCEAL4, RPL39, MRPL57, MLEC, PTP4A1, MOB4, RPS16, SCAP, SRRM2,
SCARB1, UQCRQ, SRSF2, RPS3A, CUTA, RPLP1, G0S2, TOMM7, NEDD8, CIRBP, QARS1, GANAB, GRHPR, PJVK, ANXA5, EEF1D, LAPTM4A, RPL37A, TSC22D3, CCN3, GJA1, ID2, HNRNPA2B1, EIF4G2, ATP6V1F,
RPS9, RPS21, TBX3, RNASEH2A, SH3D19, IGFBP4, GNL3, POGZ, SH3BP5, NDRG1, FDPS, NME2, CCND3, PAGE3, EML6, HSPA1A, UQCR10, POLR2L, APOE, SYT4, APOD, TSC22D1, ERH, CD55, ITM2B,
ANAPC11, RPS3, HSPA9, MAT2A, EIF4A2, DDX55, RPL6, NSA2, RAB20, PRCP, RSF1, DNAJA1, ATP5F1E, SLC6A8, NGRN, RPS8, NOB1, MRPL33, DYNLRB1, RPL28, MTCH1, NPC2, FOSB, SIRT2, RPL30,
ECE1, RPL36A, NDUFB11, NAP1L1, WNT3A, SCAND3, FTH1, ROMO1, EIF5AL1, NFE2L1, AP2A1, CAMK2N2, RPS23, RETSAT, IGFBP5, PLCD3, NONO, ZNF786, RPS13, MORF4L1, RPL27, LDHA, JUND, TXNIP, HSPA5,
ATP5MJ, HSP90B1, COX6A1, RAB13, RPL27A, RPL34, RPL32, TMEM59, TIMP3, SQSTM1, METTL9, EIF3L, TXNL1, VIM, YWHAQ, RGN, VPS52, HIF1A, RMC1, PRAM1, C3, CHGB, NDUFA12, RPS18, SNU13,
SDC4, APP, RPS14, S100A10, LONP1, KMT5C, COX6C, NIBAN2, ZFP36L2, IGFBP7, CD163L1, CARHSP1, RAB31, RAN, UBL5, SDCBP, SERPINA5, SORBS2, RPS27A, RPL9, ASS1, HSPA1B, DNAAF3, TMEM214, OAZ1,
VDAC2, RPS27L, CYCS, RPL35A, RPS24, ATP5MC3, ATP5F1D, RPS6, TPT1, RPL22, TMSB4X, TSPAN13, RING1, MYL9, SERPINB6, ECHS1, ATP5PF, MRFAP1, RPS17, DUSP12, RPS11, IFI35, ARF4, OAT, SARAF,
RPS15A, IRS2, YBX3, EIF3E, NR4A3, TOMM20, SLC38A1, RHOB, YWHAZ, TUBA4A, MRPL52, GPX4, TOMM40, PKM, GLRX5, RAB23, COX4I1, FAU, HERPUD1, PSME2, IER3, SRSF5, NDUFA11, FUS, SRP14,
EDF1, UBA52, UQCRFS1, CYB5R3, ALDH2, ARHGAP18, RPL23, DYNLL1, AGAP3, ATP5F1A, DNAJC5, PON2, CS, TTBK1, TUBA1A, RPS4X, ATP5F1B, RHOA, PRICKLE4, DDX5, NDUFA1, H3-5, EGR1, FAM133A, HSD3B2,
RPS5, SEC11A, MGST3, PTTG1IP, ATP5PD, HNRNPH1, NDUFB8, NR4A2, XPNPEP3, SOD1, PPP2R1A, TOB1, NDUFAB1, OTUD6B, CLTC, BEX3, SGSM3, PCBP1, CEBPD, NDUFB1, RPL10A, ACADVL, FSTL1, B2M, HNRNPK,
TRIR, SKP1, CYP11B2, ZNF75A, TAX1BP1, GNG5, NDUFC1, ITGA5, COX7A2, VTA1, RPS19, NDUFS5, ATP6V0D1, NDEL1, SLC16A9, HSPD1, TFRC, ATP5PB, SGK1, HSP90AB1, GTF2H5, PEBP1, XRCC6, SLC25A3, EIF3CL,
SNRPG, PLTP, AKR1B1, WDR45B, CHGA, YBX1, GPX3, DHCR24, RPS7, RGS2, WDR6, MGP, ARV1, RSPH10B, FKBP1C, MCL1, CASP9, RARRES2, CD99, TKT, HADHB, CNBP, EIF3F, PSMA6, SET,
NDUFB9, SCPEP1, EIF4B, GRTP1, SPARC, MKNK2, HNRNPAB, SRSF1, ATF4, CSNK2B, MSMO1, SRP9, CYP17A1, RPL5, EPHX1, FKBP1A, IDH1, ERP29, CXCL10, SRSF3, HNRNPH2, TMBIM6, CRISPLD2, TMEM130, RPL19,
DLK1, DAB2, ZFAND5, ATP1B3, DSTN, DDX24, TMSB10, HSP90AA1, PLPP3, HDAC7, SYNPO, TIMM8B, CCT3, TCEAL6, RPLP2, AOX1, RBFOX2, A2M, CDIPT, SNX22, PPA1, SLC25A6, JTB, ZFP36, P4HB,
INO80B, GMNN, SLC47A2, RTN4, LDLR, RPL8, TEX35, CALM2, SSR2, RPL18, MGST1, CD9, RACK1, GSTA4, GARS1, RPS29, BTG2, PARK7, TBCA, CYP11A1, COXFA4, SFTPA2, HOXA5, ISCU, PLEKHJ1,
PEG10, GOLT1A, NUP210L, MYL12A, NFKBIA, BZW1, NDUFB2, POMP, GATA6, SSR4, COL4A2, SF3B1, UBB, QPCT, CAPN12, HINT1, LGALS1, HMGN1, PGAM4, MIMS2, PER1, CEBPB, HAX1, ADAMTS1, UQCRB,
EEF1B2, CD74, MYO10, HSPE1, PRDX1, DDX17, MORF4L2, CST3, COX8A, NPM1, MTPN, CSTB, ABLIM1, RPS20, GABARAP, RPL14, TMT1A, NARS1, KCNK3, MYO18B, LGALS3, SPATA9, ZNF331, MXRA7, RPL38,
COX7B, TMA7, CD46, AARS2, USP48, COX7A2L, MYL6B, PHB2, RPLP0, CALR, SNX32, ZNF28, S100A9, PSMB4, PSMB7, SLC6A17, RBBP7, CTNNAL1, ARL6IP4, RPS28, PFDN5, PLEKHA7, RGS5, LAMTOR1, CYP21A2,
ATP5MK, TCEAL9, WDR83OS, DDB1, MYL12B, HSPA8, CLU, CYP11B1, EEF2
